Organism: Homo sapiens
Source: Harmonizome dataset TISSUES Text-mining Tissue Protein Expression Evidence Scores
Set type: tissue
Association: protein-tissue associations from automated text-mining of biomedical literature
Measurement: association by text-mining

Genes (27):
SSTR2, SEPHS1, FZD8, PTPRB, BUB1, PARG, OMG, WNT2, ARNT, MGMT, MUC4, DNASE1, SST, GPX5, GPX4, GPX1, MUC2, PTPRD, PTPN12, HNF4A, BAX, MUC5B, AHR, MUC1, CYP1A1,
PTPN11, NRAS

Gene set: a-427 cell
Human lung carcinoma cell line; established from the lung carcinoma of a 52-year-old Caucasian man. (BRENDA Tissue and Enzyme Source Ontology, BTO_0003770)
